Organism: Homo sapiens
Source: DGIdb

Targets (4):
- PDGFRA (platelet derived growth factor receptor alpha): TTD
- KIT (KIT proto-oncogene, receptor tyrosine kinase): TTD
- CSF1R (colony stimulating factor 1 receptor): TTD
- RET (ret proto-oncogene): TTD

Compound: Pyridine derivative 21
